Organism: Homo sapiens
Source: Enrichr library Azimuth 2023
Set type: marker genes of a cell type
Resource: https://azimuth.hubmapconsortium.org/

Genes (9):
BCAS1, BCHE, COL9A1, FERMT1, OLIG1, PDGFRA, SMOC1, STK32A, ZCCHC24

Gene set: Motor Cortex-subclass-oligodendrocyte Precursor Cell
